Organism: Rattus norvegicus
Source: Gene Ontology annotations
Aspect: biological process
Evidence codes: ISO sequence orthology; ISS sequence or structural similarity

Genes annotated directly (1):
- Slc39a7 (solute carrier family 39 member 7): involved in, ISS; ISO

Further genes annotated to more specific terms (33):
- Acly (ATP citrate lyase)
- Acsl4 (acyl-CoA synthetase long-chain family member 4)
- Adgrg1 (adhesion G protein-coupled receptor G1)
- Aifm2
- Aldh7a1 (aldehyde dehydrogenase 7 family, member A1)
- Camk2a (calcium/calmodulin-dependent protein kinase II alpha)
- Dhcr7 (7-dehydrocholesterol reductase)
- Egln3 (egl-9 family hypoxia-inducible factor 3)
- Foxa2 (forkhead box A2)
- Fth1 (ferritin heavy chain 1)
- Gpx4 (glutathione peroxidase 4)
- Gstp1 (glutathione S-transferase pi 1)
- Haus8l2 (HAUS augmin-like complex, subunit 8 like 2)
- Hdac3 (histone deacetylase 3)
- Hmox1 (heme oxygenase 1)
- Hspa8 (heat shock protein family A (Hsp70) member 8)
- Kat2b (lysine acetyltransferase 2B)
- Kctd10 (potassium channel tetramerization domain containing 10)
- Lamp2 (lysosome associated membrane protein 2)
- Mir23a (microRNA 23a)
- Nfe2l2 (NFE2 like bZIP transcription factor 2)
- Nqo1 (NAD(P)H quinone dehydrogenase 1)
- Pck2 (phosphoenolpyruvate carboxykinase 2 (mitochondrial))
- Prkaa1 (protein kinase AMP-activated catalytic subunit alpha 1)
- Prkcb (protein kinase C, beta)
- Psat1 (phosphoserine aminotransferase 1)
- Sc5d (sterol-C5-desaturase)
- Slc25a1 (solute carrier family 25 member 1)
- Slc7a11 (solute carrier family 7 member 11)
- Smurf2 (SMAD specific E3 ubiquitin protein ligase 2)
- Sqstm1 (sequestosome 1)
- Tmem164 (transmembrane protein 164)
- Usp18 (ubiquitin specific peptidase 18)

GO term: regulation of ferroptosis
Any process that modulates the frequency, rate or extent of ferroptosis.
Identifier: GO:0110075
Parent terms: is a regulation of programmed cell death
Regulates: regulates ferroptosis
Child terms with annotated genes: negative regulation of ferroptosis (21); positive regulation of ferroptosis (12)
